# Polr1e (polymerase (RNA) I polypeptide E)

Organism: Mus musculus
Source: RegNetwork

Targets (43):
Adcy1 Adcy10 Adcy2 Adcy3 Adcy4 Adcy5 Adcy6 Adcy7 Adcy8 Adcy9 Ak3 Ctcf Ctps1 Ctps2 Entpd1 Entpd2 Entpd3 Entpd8 Gucy1a1 Gucy1a2 Gucy1b1 Gucy1b2 Gucy2c Gucy2d Gucy2e
Gucy2f Itpa Nme1 Nme2 Nme3 Nme4 Nme5 Nme6 Nme7 Npr1 Npr2 Ntpcr Nudt2 Pklr Pkm Pnpt1 Polr1b Ubtf
